Disease: syndromic X-linked intellectual disability Nascimento type
Species: Xenopus laevis
Database: Alliance of Genome Resources disease annotations
Description: A syndromic X-linked intellectual disability characterized by intellectual disability with dysmorphic features, including large head, synophrys, prominent supraorbital ridges, almond-shaped and deep-set eyes, large ears, wide mouth, myxedematous appearance, hirsutism, abnormal hair whorls, micropenis, and onychodystrophy that has material basis in mutation in the UBE2A gene on chromosome Xq24.
Identifier: DOID:0060820
Synonyms: MRXS30; MRXSN; Nascimento form of syndromic X-linked intellectual developmental disorder; syndromic X-linked intellectual developmental disorder, Nascimento type; syndromic X-linked mental retardation 30; syndromic X-linked mental retardation, Nascimento type
Parent terms: is a syndromic X-linked intellectual disability
Evidence codes: IEA electronic annotation

Associated genes (2):
- ube2a.L (ubiquitin conjugating enzyme E2 A L homeolog): implicated via orthology, IEA based on UBE2A (Hsa)
- ube2a.S (ubiquitin conjugating enzyme E2 A S homeolog): implicated via orthology, IEA based on UBE2A (Hsa)
